Regulator (lncRNA or gene): MDC1-AS1 (MDC1 antisense RNA 1)
Species: Homo sapiens
Database: LncTarD

Positively regulated targets (1):
- MDC1 (mediator of DNA damage checkpoint 1): Urinary bladder cancer, tumor-suppressive function(+); PMID 25514464
